# GO0031668 cellular response to extracellular stimulus

Organism: Mus musculus
Source: miEAA, miRWalk GO mature

microRNAs (18):
mmu-miR-301b-3p mmu-miR-24-3p mmu-miR-93-5p mmu-miR-7b-5p mmu-miR-181a-5p mmu-miR-294-3p mmu-miR-291a-3p mmu-miR-155-5p mmu-miR-19b-3p mmu-miR-340-5p mmu-miR-295-3p mmu-miR-128-3p mmu-miR-302d-3p mmu-miR-132-3p mmu-miR-106b-5p mmu-miR-27b-3p mmu-miR-34b-5p mmu-miR-291b-3p
